GO Biological Process Annotations 2023
Organism: Homo sapiens
Source: Harmonizome
curated annotations of genes with biological processes

## nucleoside phosphate metabolic process
The chemical reactions and pathways involving any phosphorylated nucleoside. (Gene Ontology, GO_0006753)
Genes: DCK, NUDT14, NUDT15, NUDT5, REXO2

## lung cell differentiation
The process in which relatively unspecialized cells, e.g. embryonic or regenerative cells, acquire specialized structural and/or functional features of a mature cell found in the lung. Differentiation includes the processes involved in commitment of a cell to a specific fate. (Gene Ontology, GO_0060479)
Genes: ASCL1, GRHL2

## N-terminal peptidyl-serine methylation
The methylation of the N-terminal serine of proteins. (Gene Ontology, GO_0035570)
Genes: NTMT1

## negative regulation of amine catabolic process
Any process that stops, prevents, or reduces the frequency, rate or extent of the chemical reactions and pathways leading to the breakdown of amines. (Gene Ontology, GO_0033242)
Genes: ATP2B4

## benzoate metabolic process
The chemical reactions and pathways involving benzoate, the anion of benzoic acid (benzenecarboxylic acid), a fungistatic compound widely used as a food preservative; it is conjugated to glycine in the liver and excreted as hippuric acid. (Gene Ontology, GO_0018874)
Genes: ACSM1

## positive regulation of melanosome transport
Any process that activates or increases the frequency, rate or extent of melanosome transport. (Gene Ontology, GO_1902910)
Genes: CDH3

## growth plate cartilage chondrocyte development
The progression of a growth plate cartilage chondrocyte over time from after its fate commitment to the mature cell. (Gene Ontology, GO_0003431)
Genes: SOX9, TSKU

## serotonin biosynthetic process
The chemical reactions and pathways resulting in the formation of serotonin (5-hydroxytryptamine), a monoamine neurotransmitter occurring in the peripheral and central nervous systems, also having hormonal properties. (Gene Ontology, GO_0042427)
Genes: DDC, TPH1

## negative regulation of lipid transport
Any process that stops, prevents, or reduces the frequency, rate or extent of the directed movement of lipids into, out of or within a cell, or between cells, by means of some agent such as a transporter or pore. (Gene Ontology, GO_0032369)
Genes: FIS1, ITGAV, ITGB3, NR1H2, NR1H3

## regulation of sperm capacitation
Genes: NXF2, PAEP, TCP11, TCP11X1

## positive regulation of tight junction disassembly
Genes: TGFB3, TGFBR1

## lateral geniculate nucleus development
The progression of the lateral geniculate nucleus over time from its initial formation until its mature state. The lateral geniculate nucleus is the primary processor of visual information received from the retina. (Gene Ontology, GO_0021771)
Genes: CHRNB2

## CUT catabolic process
The chemical reactions and pathways resulting in the breakdown of cryptic unstable transcripts (CUTs). (Gene Ontology, GO_0071034)
Genes: DIS3, EXOSC10, EXOSC2, EXOSC3, ZCCHC7

## methylammonium transport
Genes: AQP8

## riboflavin metabolic process
The chemical reactions and pathways involving riboflavin (vitamin B2), the precursor for the coenzymes flavin mononucleotide (FMN) and flavin adenine dinucleotide (FAD). (Gene Ontology, GO_0006771)
Genes: FLAD1, RFK, SLC52A1, SLC52A2, SLC52A3

## tetrahydrobiopterin biosynthetic process
The chemical reactions and pathways resulting in the formation of tetrahydrobiopterin, the reduced form of biopterin (2-amino-4-hydroxy-6-(1,2-dihydroxypropyl)-pteridine). It functions as a hydroxylation coenzyme, e.g. in the conversion of phenylalanine to tyrosine. (Gene Ontology, GO_0006729)
Genes: DHFR, GCH1, QDPR, SPR

## cilium disassembly
Genes: AURKA, HDAC6, KIF19, MAP4, NEDD9, RRP7A

## complement-mediated synapse pruning
Genes: C1QA, C3, ITGAM, TREM2

## cell wall glycoprotein biosynthetic process
Genes: GMPPB

## metanephric nephron morphogenesis
The process in which the anatomical structures of the metanephric nephron are generated and organized. A metanephric nephron is the functional unit of the metanephros. (Gene Ontology, GO_0072273)
Genes: PAX8, PKD2, WT1

## pyrimidine nucleoside metabolic process
The chemical reactions and pathways involving any pyrimidine nucleoside, one of a family of organic molecules consisting of a pyrimidine base covalently bonded to ribose (a ribonucleoside) or deoxyribose (a deoxyribonucleoside). (Gene Ontology, GO_0006213)
Genes: ERH, NT5C3A, TYMP, UPB1

## regulation of fat cell proliferation
Any process that modulates the frequency, rate or extent of fat cell proliferation. (Gene Ontology, GO_0070344)
Genes: E2F1, E2F3, PER2, PID1, TFDP1, TREM2

## regulation of anterior head development
Any process that modulates the frequency, rate or extent of anterior head development. (Gene Ontology, GO_2000742)
Genes: LHX1

## tRNA catabolic process
The chemical reactions and pathways resulting in the breakdown of tRNA, transfer RNA, a class of relatively small RNA molecules responsible for mediating the insertion of amino acids into the sequence of nascent polypeptide chains during protein synthesis. (Gene Ontology, GO_0016078)
Genes: ANG, DICER1, ELAC2, POP1, SLFN13, TRNT1

## oxaloacetate transport
Genes: SLC13A5, SLC25A10, SLC25A11

## positive regulation of protein monoubiquitination
Any process that activates or increases the frequency, rate or extent of protein monoubiquitination. (Gene Ontology, GO_1902527)
Genes: BIRC2, FANCM, PDCD6, PEF1, UBB

## nucleic acid-protein covalent cross-linking
Genes: HMCES

## microfibril assembly
Genes: THSD4

## regulation of intracellular lipid transport
Any process that modulates the frequency, rate or extent of the directed movement of lipids within cells. (Gene Ontology, GO_0032377)
Genes: ABCA12

## renin secretion into blood stream
The regulated release of renin into the blood stream by juxtoglomerular cells. (Gene Ontology, GO_0002001)
Genes: PCSK5

